GO term: mitochondrial membrane fission
Species: Candida parapsilosis CDC317
Database: Gene Ontology annotations
Description: A process that is carried out at the cellular level which results in the separation of a single continuous mitochondrial membrane into two membranes and contributes to mitochondrial fission.
Identifier: GO:0090149
Synonyms: membrane fission involved in mitochondrial fission; mitochondrial membrane scission
Parent terms: is a membrane fission; part of mitochondrial fission
Aspect: biological process
Evidence codes: IEA electronic annotation

Genes annotated directly (1):
- DNM1 (dynamin-related GTPase): acts upstream of or within, IEA
